renal proximal tubule
Sus scrofa, TISSUES (Jensen lab), knowledge channel; confidence from 1 to 5

The convoluted portion of the vertebrate nephron that lies between Bowman's capsule and the loop of Henle and functions especially in the resorption of sugar, sodium and chloride ions, and water from the glomerular filtrate.

Identifier: BTO:0001498
Parent terms: part of renal tubule
Aspect: BrendaTissueOBO

Genes annotated directly (1):
- MYO7A (myosin VIIA): confidence 4, UniProtKB-RC
